trigeminal nerve morphogenesis
Danio rerio, ZFIN single-gene phenotypes, by affected structure or process

The process in which the anatomical structure of the trigeminal nerve is generated and organized. The trigeminal nerve is composed of three large branches. They are the ophthalmic (V1, sensory), maxillary (V2, sensory) and mandibular (V3, motor and sensory) branches. The sensory ophthalmic branch travels through the superior orbital fissure and passes through the orbit to reach the skin of the forehead and top of the head. The maxillary nerve contains sensory branches that reach the pterygopalatine fossa via the inferior orbital fissure (face, cheek and upper teeth) and pterygopalatine canal (soft and hard palate, nasal cavity and pharynx). The motor part of the mandibular branch is distributed to the muscles of mastication, the mylohyoid muscle and the anterior belly of the digastric. The mandibular nerve also innervates the tensor veli palatini and tensor tympani muscles. The sensory part of the mandibular nerve is composed of branches that carry general sensory information from the mucous membranes of the mouth and cheek, anterior two-thirds of the tongue, lower teeth, skin of the lower jaw, side of the head and scalp and meninges of the anterior and middle cranial fossae.

Identifier: GO:0021636
Parent terms: is a cranial nerve morphogenesis; part of trigeminal nerve development
Aspect: biological process

Genes whose perturbation gives this phenotype (1):
- mmp25b (matrix metallopeptidase 25b): (decreased process quality) rw0Tg + MO1-mmp25b ZDB-PUB-140731-4
